Transcription factor: FOXD1 (forkhead box D1)
Species: Homo sapiens
Database: ChEA3 tissue library, innate immunity
Content: genes co-expressed with the factor in samples of this tissue

Co-expressed genes (300):
RNASEH1P1, ALKAL1, FGF2, JPH1, TBX2, GABRR2, CMYA5, LGR5, MAGEB17, PCDHGA11, BARX1, RAB11FIP5, GPC3, BMP4, MGARP, RLF, CCDC144NL, AJUBA, NAALAD2, PARVA, NKX6-1, TNFRSF10D, PKDCC, FNDC7, MRPS31P2,
TBX18, CCN1, RECK, ULBP2, MYH2, TRIM55, TRIM75, ARHGAP23, WASHC2A, PCDH19, EVA1A, RPSAP44, TMTC1, HMGA2, SNAPC1, CAVIN1, TUFT1, FOXE1, ALX1, HSFY3P, NPY1R, ANKRD31, TRIM64, IRS4, HSPB8,
WASHC2C, GOLGA6A, HMGB1P20, GHC-602D8.2, PTP4A2P1, RP11-35N6.6, TRIM64EP, JCAD, YTHDF3, AGT, CAP1, CREB3L1, SOST, NUTM2F, ANKRD26P1, TPTE2, NPIPB7, BNC1, GET4, AFF4, SSXP10, GPR176, OOSP1, TWIST1, RP11-2C24.5,
ELOVL4, ZKSCAN8P2, SLC22A3, ZNF280A, OTX1, XAGE1A, SOD3, ZMPSTE24, SSTR1, RPS15AP36, IL31, COX11P1, KDELR3, FST, CREBRF, DYNLT5, WNT11, FOXC2, HOXC13, HNRNPCP1, POU1F1, DNAJA1, C1orf116, RP11-104H15.12, UCP1,
MRPS15P1, DCAF12L1, FOXJ3, SLC25A52, PRR32, SP9, CEP162, GAGE10, NFYC, MAGEA6, RPSAP52, PERP, SRD5A2, HSD11B2, TBX3, NKX2-4, OIT3, LURAP1L, XAGE1B, BAAT, TEKT1, RPL23AP80, C2orf66, NT5E, MAGEB2,
PIWIL2, MYH1, AC010731.4, CDKL4, PCF11, PINLYP, HSPA4, LATS2, KRT18P17, TPRX2, KRTAP5-1, C3orf80, CTD-2620I22.2, ISM1, ADAMTS8, ARF4, FOXL2, INAVA, ADAMTS15, COL9A2, ROBO4, CTD-2666L21.1, GOLGA6B, YBX1, KCNQ4,
ZFP69B, CYP2U1, HAO2, HAND2, POLR2A, PLA2G12B, NOMO1, THAP1, HMGA1P1, KRT8P11, CYP19A1, RRAGC, BMP8B, LRRN4CL, OVOL3, WWC2, AP000648.6, CLDN2, CFAP53, BHLHA15, SMAP2, RRAS2, FOXL1, SLC25A20P1, OLFM5P,
PEAR1, MXRA8, P3H1, S100A16, RASGRF2, LVRN, SQLE, IMPG1, AR, CSPG4P13, RP11-358N4.6, CD248, AC006486.9, PPP1R2P4, KCTD8, SERPINH1, PYY, SLC25A31, TSPAN8, TBX15, DDR2, CTB-134H23.2, KLHL15, SHC1, HAPLN1,
CCL21, FGF18, TRAM2, YTHDF1, YBX1P1, RP11-726G23.10, VEGFC, EDA2R, GLYR1, ATF4P4, SPATA31F2P, DMRT2, GRIN2C, MCFD2, WDR26, NBPF4, OVGP1, DNAJA1P6, TAGLN, TEK, RP11-550F7.1, PLK2, LRRC66, AQP10, TOP1,
ADAMTS1, DLX2, FOXD4, DLC1, RRP15, SPNS2, KNOP1P1, ARF1, CUL3, PAPPA, YBX1P2, INTS2, PPFIBP1, RP11-11A9.1, AC017104.4, TDO2, NPPB, PTGER1, ZNF721, FRMD6, KANK2, CIART, MLNR, SPATA31F3, MYLK,
TRPM8, CAMSAP3, HSPH1, SERPINE2, GPRC5C, UCN2, THSD1, OR6E1P, BEND3P3, SATB2, NID1, SPDYA, CITED4, SNX16, PRR16, STAG1, PTGS1, CFAP20, GAL3ST1, TFPI2, EIF3A, NT5C1A, TINCR, ERMAP, DADB-110M10.7,
XXBAC-BPG32J3.19, CTRB2, SHOX2, PDGFRA, IQCJ-SCHIP1, TGM4, ZBTB11, CHSY3, HOXD10, GAST, AC255361.1, PPP2R2A, ATP6V1C1, FBN2, ERAS, CTHRC1, NID2, EVPLL, ALX4, RP11-313I2.7, APOC2, KLHL38, NPIPB6, VN1R13P, DNAH10
